Organism: Homo sapiens
Source: Harmonizome dataset PFOCR Pathway Figure Associations 2023
Set type: pathway

Genes (13):
IRAK1 IRAK2 IRAK4 IRF3 MAL MYD88 TAB2 TAB3 TANK TBK1 TLR4 TRAF3 TRAF6

Gene list: PMC2668232__F5
Principles in TLR signaling (Pathway Figure Optical Character Recognition, )
Study: PMC2668232
Link: https://pfocr.wikipathways.org/figures/PMC2668232__F5.html
